Organism: Caenorhabditis elegans
Source: WormBase anatomy annotations

Genes expressed here (1):
- lin-29 (C2H2-type domain-containing protein;Zinc finger transcription factor lin-29): WBPaper00003403

Structure: B.arpapa
post-embryonic cell of pedigree B.arpapa
Identifier: WBbt:0007071
Parent terms: is a post-embryonic cell
